ceramide 1-phosphate transport
Canis lupus familiaris, Gene Ontology annotations

The directed movement of a ceramide 1-phosphate into, out of or within a cell, or between cells, by means of some agent such as a transporter or pore.

Identifier: GO:1902389
Parent terms: is a phospholipid transport; is a ceramide transport
Aspect: biological process
Evidence codes: IEA electronic annotation

Genes annotated directly: involved in, IEA (5):
- GLTP (glycolipid transfer protein)
- MTTP (microsomal triglyceride transfer protein)
- PLEKHA8 (pleckstrin homology domain containing A8)
- GLTPD2 (glycolipid transfer protein domain containing 2)
- CPTP (ceramide-1-phosphate transfer protein)
